FISH- AND PLANT-RELATED DIET
Homo sapiens, Enrichr library GWAS Catalog 2025

Set type: genes mapped to variants associated with a trait
Resource: https://www.ebi.ac.uk/gwas

Genes (228):
H1-1, H3C3, FUT1, MAP1LC3A, CTSB, CTNNA2, H4C2, SIX3, H2BC13, OR5V1, FOXN4, H2AC6, SLC45A1, MYH7B, H4C13, DEFB134, H4C12, AHCY, H2BC5, ZNF311, H2AC15, SOX7, CARMIL1, CLDN23, PRR14L,
ATXN1, H4C9, OR2H1, ZNF165, PFN2, OR12D2, H4C11, MAS1L, NKAPL, SLC27A3, BBIP1, ARID2, SCGN, PISD, PGBD1, H4C3, CAST, SLC17A2, PPP1R3B, PLA2G3, H3C11, ANKUB1, ZSCAN9, GSS, H2AC14,
GATAD2B, DEFB130A, SLC39A1, OR2B2, H3C12, H2BC3, SERPINI2, H2BC12, H4C1, BTN2A1, HMGN4, UBAP2L, EBLN1, MAPKAP1, APOC1, PINX1, OR12D3, LSAMP, NTN5, H4C5, OR2W1, FUT2, FGF21, BTN3A3, BTN3A1,
BMAL1, APOE, GRM5, DRG1, GABBR1, SKIDA1, UQCC1, NCOA6, NUP210L, H4C4, PBX3, MVK, EIF4ENIF1, GPX6, TYR, EDEM2, PIGU, TRPC4AP, GGT7, DEFB135, SMTN, DEFB136, ZKSCAN3, RAB13, SLC17A1,
VRK2, ZNF391, ADRA2A, ACACB, MAMSTR, MYO1H, OR2J1, DEPDC5, POM121L2, HFE, OR14J1, PRAG1, GATA4, ITCH, BLK, DNAJC1, RASIP1, RERE, H2BC15, ZSCAN12, H2AC4, PATZ1, ZBTB20, LAYN, BTN1A1,
ERI1, H2AC12, MDM4, SLC35G5, DYNLRB1, ARHGAP15, LRRN2, H1-5, ZSCAN16, TRIM27, RP1L1, H3C8, PDCD4, H2BC14, SCAF11, H3C10, PIK3IP1, DYTN, OR2H2, OR10C1, PPP2R1B, TNKS, CADM2, MFHAS1, NOX4,
DENND4B, H1-6, H2AC7, TPM3, H3C2, H3C4, SCAND3, CRTC2, PCDH17, H2BC11, CREB3L4, ALG9, H2AC17, HAX1, SHOC2, FDFT1, XKR6, FAM167A, PROCR, IZUMO1, JTB, MLLT10, MTMR9, ACSS2, FTO,
SACK1C, OR2J3, INPP5J, H2AC13, OR2B3, SEMA6D, ZSWIM6, EIF6, UBE3B, NECTIN2, WDR49, OR11A1, FOXP2, RPS27, H2AC11, H2AC16, MMP24, ZSCAN31, ZKSCAN8, ZKSCAN4, MSRA, FANCL, CDH13, TP53INP2, MMAB,
ABT1, BTN2A2, SLC17A3, CFAP141, TOMM40, BTN3A2, KCTD10, OR2J2, H1-2, H3C1, NEGR1, SIK2, H2BC17, ZNF322, SLC17A4, ADAM23, PIK3C2B, RNF185, LIMK2, SFI1, RNF13, PRSS16, UBD, SELENOM, ZSCAN23,
OR2B6, TRIM38, ZNF184
